alpha-aminoacyl-tRNA binding
Canis lupus familiaris, Gene Ontology annotations

Binding to an alpha-aminoacyl-tRNA.

Identifier: GO:1904678
Parent terms: is a RNA binding
Aspect: molecular function
Evidence codes: IEA electronic annotation

Genes annotated directly (3):
- GTPBP2 (GTP binding protein 2): enables, IEA
- NEMF (nuclear export mediator factor): enables, IEA
- GTPBP1 (GTP binding protein 1): enables, IEA
